# axon guidance receptor activity

Organism: Gallus gallus
Source: Gene Ontology annotations
Aspect: molecular function
Evidence codes: IBA biological aspect of ancestor; IEA electronic annotation; ISS sequence or structural similarity

Combining with an extracellular messenger and transmitting the signal from one side of the membrane to the other to results in a change in cellular activity involved in axon guidance.

Genes annotated directly (2):
- EPHA7 (EPH receptor A7): enables, IEA; ISS
- ROBO1 (roundabout guidance receptor 1): enables, IEA; IBA

Genes annotated directly: enables, IBA (4):
MDGA1, PTK7, HMCN1, PALLD

Genes annotated directly: enables, IEA (4):
EPHB2, EPHB3, A0A8V0YGL6, EPHB1

Identifier: GO:0008046
Synonyms: receptor activity involved in axon guidance
Parent terms: is a transmembrane signaling receptor activity
